gamma-aminobutyric acid secretion, neurotransmission
Macaca mulatta, Gene Ontology annotations

The regulated release of gamma-aminobutyric acid by a cell, in which the gamma-aminobutyric acid acts as a neurotransmitter.

Identifier: GO:0061534
Parent terms: is a neurotransmitter secretion; is a gamma-aminobutyric acid secretion; part of synaptic transmission, GABAergic
Aspect: biological process
Evidence codes: IEA electronic annotation

Genes annotated directly (1):
- BEST1 (bestrophin 1): involved in, IEA
